GO term: alpha-glucoside transmembrane transporter activity
Species: Saccharomyces cerevisiae S288C
Database: Gene Ontology annotations
Description: Enables the transfer of alpha-glucosides from one side of a membrane to the other. Alpha-glucosides are glycosides in which the sugar group is a glucose residue, and the anomeric carbon of the bond is in an alpha configuration.
Identifier: GO:0015151
Parent terms: is a glucoside transmembrane transporter activity
Child terms with annotated genes: alpha-glucoside:proton symporter activity (2)
Aspect: molecular function
Evidence codes: IDA direct assay; IEA electronic annotation

Genes annotated directly (4):
- MAL11 (alpha-glucoside permease): enables, IEA
- MAL31 (maltose permease): enables, IEA
- MPH2 (alpha-glucoside permease): enables, IDA PMID:12210897; IEA
- MPH3 (alpha-glucoside permease): enables, IDA PMID:12210897; IEA
